Organism: Mus musculus
Source: Mouse Genome Informatics, Mammalian Phenotype annotations of single-gene genotypes

Genes whose perturbation gives this phenotype (1):
- Dsg2 (desmoglein 2): Dsg2<em1Spin>/Dsg2<em1Spin> PMID:36268721; Dsg2<em1Spin>/Dsg2<+> PMID:36268721

Further genes annotated to more specific terms (87):
b2b1117.2Clo, Pdlim3, Hspb7, Bmp4, b2b2738Clo, b2b2110.2Clo, Tnnc1, b2b227Clo, b2b1163Clo, Jun, b2b370Clo, Hey2, Gja1, b2b2187Clo, Foxj1, Sema3a, Smad7, Cav1, Cacna1c, b2b1163.2Clo, Gaa, Mylk3, b2b1511Clo, Sirt1, Ppp1r13l,
b2b842Clo, Hras, Sod3, Ltbp4, b2b2362Clo, Lox, Atp13a3, b2b2187.2Clo, Col1a1, b2b2110Clo, b2b2153.2Clo, Ada, Trappc10, Erg, Slc6a4, Lrp2, b2b383Clo, b2b2153.1Clo, Adamts6, Mospd3, Sos1, Dnah11, Adora2a, Abca1, Fbn1,
b2b918Clo, b2b1200Clo, b2b1594Clo, Pkd1, Dnah5, b2b1117Clo, Pdcd1, b2b1511.2Clo, b2b2153Clo, b2b913Clo, Ndst1, Chrd, Phc1, Slit3, b2b1639Clo, b2b227.2Clo, Pdgfa, Vip, b2b904Clo, Aplnr, b2b2140Clo, Rxra, Gucy1a1, Robo1, Ap2b1,
b2b904.2Clo, Nppa, b2b999Clo, b2b1714Clo, Adam19, b2b1879Clo, b2b2059Clo, Vegfb, b2b1200.2Clo, b2b1723Clo, Hoxa1, b2b2362.2Clo

Phenotype: abnormal heart right ventricle wall morphology
any structural anomaly of the cardiac wall of the heart right ventricle
Identifier: MP:0031534
Synonyms: abnormal heart right ventricular wall morphology; abnormal heart RV wall morphology
Parent terms: is a abnormal heart right ventricle morphology; is a abnormal heart ventricle wall morphology
Child terms with annotated genes: heart right ventricle hypertrophy (78); heart right ventricle aneurysm (1); abnormal heart right ventricle wall thickness (10)
